Organism: Mus musculus
Source: MSigDB 2026.2.Mm, Mammalian Phenotype Ontology

Members (6):
E2f5 Lgr4 Slc9a3 Car2 Esr1 Aqp1

Set: MP_DILATED_RETE_TESTIS
an expansion in the volume or area of the network of canals located at the termination of the straight tubules in the mediastinum testis, usually with an increase in contained fluid
Exact source: MP:0006423
